Organism: Canis lupus familiaris
Source: Gene Ontology annotations
Aspect: biological process
Evidence codes: IBA biological aspect of ancestor; IEA electronic annotation

Genes annotated directly (1):
- MEIKIN (meiotic kinetochore factor): involved in, IBA; IEA

GO term: female meiosis chromosome segregation
The cell cycle process in which genetic material, in the form of chromosomes, is organized and then physically separated and apportioned to two or more sets during the meiotic cell cycle in a female.
Identifier: GO:0016321
Parent terms: is a meiotic chromosome segregation; part of female meiotic nuclear division
